Disease: Panacinar Emphysema
Species: Homo sapiens
Database: DisGeNET, all sources
UMLS: C0264393
Class: Disease or Syndrome

Score 0.3 or more (12):
SERPINA1, AGER, CYP2A6, ELN, EPHX1, HMOX1, ITGB6, MMP2, MMP9, MMP12, TGFB1, TNF
